Gene group: PiggyBac transposable element derived family (PGBD)
Species: Homo sapiens
Database: HGNC gene groups
Description: Most mammalian genomes contain decayed piggyBac transposons. They ceased their activity due to several mutations or rearrangements. The human genome contains at least five domesticated piggyBac genes, designated from PGBD1 to PGBD5. On the one hand, PGBD1 and PGBD2 were probably present in the common ancestor of mammals, while PGBD3 and PGBD4 are restricted to primates. On the other hand, PGBD5, the only sequences interrupted by multiple introns, are not only orthologous in mammals and fish but also in lamprey and lancelet suggesting an ancient domestication event about 525 Ma before cephalocordates and vertebrates split from urochordates. References: PMID:28082605.
Identifier: HGNC group 3470
Parent terms: subgroup of DNA transposon derived genes

Members (5):
- PGBD1 (piggyBac transposable element derived 1)
- PGBD2 (piggyBac transposable element derived 2)
- PGBD3 (piggyBac transposable element derived 3)
- PGBD4 (piggyBac transposable element derived 4)
- PGBD5 (piggyBac transposable element derived 5)
